Organism: Mus musculus
Source: TFLink, small- and large-scale evidence

Targets (414):
1700020N01Rik, 4930519P11Rik, A330017A19Rik, Aacs, Abhd2, Ace, Ackr5, Acot8, Acyp1, Adam22, Adamts10, Adamtsl5, Adgrl2, Adnp, Ado, Ahi1, Ahsa2, Ak1, Ak3, Aldoa, Alg9, Antxr1, Ap5s1, Arhgap18, Arhgap23,
Arhgef19, Arhgef6, Arid1b, Arl10, Armh3, Asb1, Asb6, Atg2a, Atp5f1b, Atxn2, AU041133, Avil, Bahd1, Bbc3, Bcl11a, Bicdl2, Bmf, Bola2, Brap, Calm1, Calm2, Calm3, Ccdc71, Ccdc88a, Ccdc97,
Ccl22, Ccn5, Ccng2, Cct8, Cd164, Cd300c, Cd74, Cd84, Cdca5, Cdk2ap1, Cfap97d1, Chid1, Chmp2a, Cilk1, Clcnkb, Cldn10, Cltc, Cmtm4, Cnst, Cog7, Cops8, Cp, Cryba2, Csf2ra, Ctnnb1,
Cttnbp2, Ctu2, Cwc15, Cxcr5, Cytip, D8Ertd738e, Dapk3, Dcph1, Ddx39a, Ddx51, Defb30, Derl3, Dhrs7, Dmtn, Dnajc15, Dnajc21, Dnal4, Dok2, Dusp3, Dusp7, Ecel1, Eef2k, Eif4a2, Elavl1, Elmo2,
Emc7, Ephx2, Epn1, Epo, Esyt3, Etv6, Exoc2, Fam20a, Fbxo9, Fbxw10, Fcrla, Fdx2, Fdxacb1, Fgd3, Fmnl1, Fnta, Frat1, Fscn1, Gab2, Ggt1, Gigyf2, Ginm1, Glipr1, Glo1, Glud1,
Gm10778, Gm11175, Gm26965, Gm28778, Gm5447, Gna11, Gna15, Gnai2, Gnas, Gnat2, Gnb2, Gpam, Grm2, Gsap, Haus5, Hax1, Hdac7, Heatr9, Heg1, Hif3a, Higd1a, Hinfp, Hoxd3, Hpdl, Hsd17b14,
Hsp90ab1, Hspd1, Hspe1, Hus1b, Ibtk, Idh2, Igf2bp1, Ing3, Ing4, Ino80c, Ino80d, Iqcf4, Irak4, Itga10, Itpkb, Itpripl2, Jup, Kcnk6, Kcnn4, Kctd17, Kdm4d, Kdm5b, Khk, Kit, Klhdc8b,
Kmt2a, Kpna3, Kri1, Lama4, Lamtor3, Ldlrad4, Lgals1, Lias, Lmnb1, Lpin1, Lrrc46, Lrsam1, Lsp1, Ly6a, Ly6c2, Ly6g, Lypla2, Lyrm9, Macroh2a1, Magoh, Map2k3, Map2k6, Mark2, Mbtps2, Mcur1,
Med6, Mef2a, Mgst3, Mia2, Mier2, Mlip, Mprip, Mpz, Mrpl10, Mrpl27, Mrpl39, Mtf2, Myo10, Myo15b, Mzb1, Nat10, Nceh1, Ncln, Ncor2, Necap2, Nfatc2, Nfatc2ip, Nfkb1, Nfxl1, Nhlrc3,
Noa1, Noc4l, Nr1d1, Nr1h2, Nr2f1, Nup133, Nup153, Ogt, Oprl1, Or2t26, Ormdl1, Otogl, Oxld1, P4ha2, Paip1, Parl, Pbk, Pde4a, Pdxp, Pdzd2, Phip, Pik3r2, Pkp1, Plcxd1, Plekha7,
Plscr1l1, Pms1, Pou2af1, Ppil4, Ppip5k2, Ppp2r3a, Prdm15, Proser1, Psmc1, Psme1, Pten, Ptov1, Ptpn3, Pttg1, Qsox2, Rac2, Ralgapb, Rap1a, Rapgef3, Rasgrp4, Rfx2, Rgs3, Rgsl1, Rhbdf1, Rhod,
Rhof, Rmnd1, Rnf135, Rnf166, Rp9, Rpl41, Rpl9, Rps15a, Rptor, Rrp36, Rusc2, S1pr2, Samd15, Sat1, Scly, Scp2, Sdf4, Sec22b, Sema4a, Sergef, Serpinc1, Sh3bgrl, Sh3bp1, Sh3glb1, Sh3tc1,
Siae, Slc19a1, Slc19a3, Slc25a20, Slc25a36, Slc2a6, Slc2a9, Slc38a3, Slc41a2, Slc52a3, Slc67a1, Slc6a7, Slc6a9, Slu7, Smurf2, Snapc5, Snrnp70, Snx11, Snx12, Son, Spa17, Spcs2, Sptbn1, Ssbp1, Ssrp1,
Stab1, Stimate, Strn4, Stx6, Sumf2, Susd1, Sycp2l, Syde2, Synrg, Tatdn2, Tbc1d1, Tbcc, Tbl1xr1, Tcea2, Tedc2, Tex15, Tg, Tgif2, Them4, Thumpd3, Tjp3, Tmco4, Tmem176a, Tmem176b, Tmem229b,
Tmem25, Tmem42, Tmem63b, Tmem9b, Tnfsf12, Tnfsfm13, Tnnt1, Tnpo2, Tob2, Tomm20, Tomt, Tpcn1, Tpm2, Tpp1, Tram1, Trim14, Trnau1ap, Trnt1, Tsc1, Tsc2, Tsen15, Tyro3, Uba7, Ubb, Ubc,
Ube2f, Ube2l3, Ubr3, Ugt1a6a, Ulk2, Unc119, Unc13a, Unc5b, Utp14a, Vav1, Vps16, Vsir, Washc3, Wdtc1, Wtap, Yars2, Yipf1, Ythdf2, Yy2, Zan, Zbtb7a, Zc3h6, Zdhhc5, Zfp128, Zfp236,
Zfp282, Zfp395, Zfp438, Zfp444, Zfp458, Zfp513, Zfp518a, Zfp579, Zfp58, Zfp746, Zfp809, Zfp87, Zfpl1, Zmynd19

Transcription factor: Zkscan1 (zinc finger with KRAB and SCAN domains 1)
